# MP_ABNORMAL_PLACENTAL_TRANSPORT

Organism: Mus musculus
Source: MSigDB 2026.2.Mm, Mammalian Phenotype Ontology

anomaly in the conveyance of metabolic products and nutrients across the placenta

Members (12):
Heph, Mir127, Syna, Gjb2, Rb1, Ern1, Slc43a2, Slc2a3, Slc13a4, Slc52a3, Spint1, Igf2

Exact source: MP:0004265
